# BEN

Organism: Homo sapiens
Source: Harmonizome dataset COSMIC Cell Line Gene CNV Profiles
Set type: cell line
Association: gene-cell line associations by copy number variation of gene across cell lines
Measurement: copy number variation by microarray

Human lung carcinoma; established from the supraclavicular tumor cells-containing lymph node of a 71-year-old man with poorly differentiated carcinoma of the lung. (BRENDA Tissue and Enzyme Source Ontology, BTO_0000253)

High copy number (66):
VPS35 HDIP1 ORC6 MYLK3 NMNAT3 DIPK2A DNAJA2 GPT2 RBP2 RBP1 PLS1 COPB2 U2SURP TRPC1 LOC100507389 ATR PCOLCE2 LOC100289361 PAQR9 PRR23C PRR23B BPESC1 FOXL2 FAIM CEP70
PISRT1 PRR23A MRPS22 PLSCR5 ESYT3 PIK3CB PLSCR2 PLSCR1 PLSCR4 PLOD2 PCBP3 LRP1B PDE3A LOC100506393 MANSC4 CCDC91 KLHL42 REP15 MRPS35 PTHLH PPFIBP1 SMCO2 C12orf71 TM7SF3 FGFR1OP2
MED21 BMAL2 STK38L INTS13 BHLHE41 RASSF8 RASSF8-AS1 MIR4302 SSPN ITPR2 BCAT1 LINC02909 IRAG2 DNAI7 ETFRF1 KRAS

Low copy number (10):
MIR1305 MGC45800 TENM3 LINC00290 VCX PNPLA4 AMY1A AMY2A STS HCG4B
